# leukocyte migration (GO:0050900)

Organism: Danio rerio
Source: FishEnrichr library GO Biological Process GeneRIF Predicted zscore
Set type: genes predicted for the term from their co-expression with genes already linked to it

Genes (52):
abcc5 aicda asic1a atp6v1h avpr1ab celf2 cxcl11.8 cyp19a1a cyp21a2 dnaaf11 elovl5 fgf1a fgf23 gcgrb gdnfa gpr151 hcrt hdac9b hsp70.3 hsp90aa1.2 ifng1r kctd12.1 lhx2b LOC100149700 ly86
mboat4 msi2b mtf1 mul2 ndr2 npas4a nr5a1a nsfa olfm1b pcdh15a pou4f2 pth1b pth4 ptmaa reep6 scube1 sema6a sim1a slc4a1b slit2 stmn4 tcf7l2 tefa tmem41b twsg1a
zic2a zic3
